# connective tissue disease

Organism: Homo sapiens
Source: DISEASES (Jensen lab), knowledge channel; confidence from 1 to 5

A musculoskeletal system disease that affects tissues such as skin, tendons, and cartilage.

Genes annotated directly (4):
- ODAM (odontogenic, ameloblast associated): confidence 4, AmyCo
- SAA1 (serum amyloid A1): confidence 3, AmyCo | confidence 4, AmyCo
- SAA2 (serum amyloid A2): confidence 3, AmyCo | confidence 4, AmyCo
- TTR (transthyretin): confidence 3, AmyCo

Genes annotated directly: confidence 4, UniProtKB-KW (36):
SMAD6 PRPS1 XRCC5 MITF PCYT1A SLC4A2 ZIC1 XRCC6 SPG7 MSX2 IKBKG TLR7 PHLDB1 MESD EFNB1 KCNJ6 ERF KDELR2 HPRT1 ALX4 SEC24D IL11RA POR TGFBR2 CYP26B1
SNX10 TCF12 ASXL1 CCDC134 FREM1 CD96 SKI PPP3CA PLOD2 TGFBR1 P4HB

Genes annotated directly: confidence 5, MedlinePlus | confidence 4, UniProtKB-KW (68):
- ADAMTS2 (ADAM metallopeptidase with thrombospondin type 1 motif 2)
- AEBP1 (AE binding protein 1)
- AGPAT2 (1-acylglycerol-3-phosphate O-acyltransferase 2)
- ANO5 (anoctamin 5)
- B3GALT6 (beta-1,3-galactosyltransferase 6)
- B4GALT7 (beta-1,4-galactosyltransferase 7)
- BMP1 (bone morphogenetic protein 1)
- BSCL2 (BSCL2 lipid droplet biogenesis associated, seipin)
- C1R (complement C1r)
- C1S (complement C1s)
- C4A (complement C4A (Chido/Rodgers blood group))
- C4B (complement C4B (Chido/Rodgers blood group))
- CA2 (carbonic anhydrase 2)
- CAV1 (caveolin 1)
- CAVIN1 (caveolae associated protein 1)
- CHST14 (carbohydrate sulfotransferase 14)
- CLCN7 (Cl-/H+ antiporter 7)
- COL1A1 (collagen type I alpha 1 chain)
- COL1A2 (collagen type I alpha 2 chain)
- COL3A1 (collagen type III alpha 1 chain)
- COL5A1 (collagen type V alpha 1 chain)
- COL5A2 (collagen type V alpha 2 chain)
- CR2 (complement C3d receptor 2)
- CREB3L1 (cAMP responsive element binding protein 3 like 1)
- CRTAP (cartilage associated protein)
- CTLA4 (cytotoxic T-lymphocyte associated protein 4)
- DSE (dermatan sulfate epimerase)
- EXT1 (exostosin glycosyltransferase 1)
- EXT2 (exostosin glycosyltransferase 2)
- FCGR2B (Fc gamma receptor IIb)
- FGFR1 (fibroblast growth factor receptor 1)
- FGFR2 (fibroblast growth factor receptor 2)
- FGFR3 (fibroblast growth factor receptor 3)
- FKBP10 (FKBP prolyl isomerase 10)
- FKBP14 (FKBP prolyl isomerase 14)
- IFITM5 (interferon induced transmembrane protein 5)
- IRF5 (interferon regulatory factor 5)
- ITGAM (integrin subunit alpha M)
- LRP5 (LDL receptor related protein 5)
- LTK (leukocyte receptor tyrosine kinase)
- MBTPS2 (membrane bound transcription factor peptidase, site 2)
- MEGF8 (multiple EGF like domains 8)
- OSTM1 (osteoclastogenesis associated transmembrane protein 1)
- P3H1 (prolyl 3-hydroxylase 1)
- PLEKHM1 (pleckstrin homology and RUN domain containing M1)
- PLOD1 (procollagen-lysine,2-oxoglutarate 5-dioxygenase 1)
- PPIB (peptidylprolyl isomerase B)
- RAB23 (RAB23, member RAS oncogene family)
- RASGRP1 (RAS guanyl releasing protein 1)
- RECQL4 (RecQ like helicase 4)
- SERPINF1 (serpin family F member 1)
- SERPINH1 (serpin family H member 1)
- SLC39A13 (solute carrier family 39 member 13)
- SP7 (Sp7 transcription factor)
- SPARC (secreted protein acidic and cysteine rich)
- STAT4 (signal transducer and activator of transcription 4)
- TCIRG1 (T cell immune regulator 1, ATPase H+ transporting V0 subunit a3)
- TENT5A (terminal nucleotidyltransferase 5A)
- THBS2 (thrombospondin 2)
- TLR5 (toll like receptor 5)
- TMEM38B (transmembrane protein 38B)
- TNFRSF11A (TNF receptor superfamily member 11a)
- TNFSF11 (TNF superfamily member 11)
- TNFSF4 (TNF superfamily member 4)
- TNXB (tenascin XB)
- TREX1 (three prime repair exonuclease 1)
- TWIST1 (twist family bHLH transcription factor 1)
- WNT1 (Wnt family member 1)

Genes annotated directly: confidence 5, MedlinePlus (218):
SF3B4, ANKRD55, EVC2, PLIN1, MMP2, ABCA3, ITGB3, IFNG, IL1R1, IL23R, FAS, TYK2, ZNF687, PTPN22, DKC1, ABCC6, IKZF4, HLA-DRB5, HLA-B, DLL3, GDF6, RIPK1, HSPA1B, CD247, ABCC9,
NCF2, RUNX2, IFT80, ANKH, TNFAIP3, COL9A1, COL9A3, SLC2A10, WDR19, LMNA, IL1RN, STAT3, DYNC2I2, AKT2, TRAF3IP2, IL27, ANKRD11, DNASE1L3, BTNL2, IL1R2, IL1B, NOG, CYP27B1, MESP2, IL16,
LIPE, RAET1L, GLI3, PARN, MAP3K7, FLNA, LFNG, LACC1, BANK1, DYNC2I1, CCL2, TBX6, ADAMTSL2, COMP, ATP2C1, ASTN2, HLA-DQB1, ANTXR2, COL12A1, TLR3, SOX9, WDR35, IL1A, TRAPPC2, MATN3,
HLA-DQA2, IL17A, CYP2R1, RIPPLY2, TRIP11, ADRA2A, PRDX5, MAPT, FEV, CSPP1, SHOX, TINF2, HES7, PFN1, AKAP13, SFRP4, ERG, COG4, SLC11A1, UBE2L3, MMP9, FLI1, PRDM5, IL2, TERC,
IL4, RUNX1, HLA-C, FBN1, ABCB7, HLA-A, CHST3, ACVR1, NOTCH2, CCN6, MIF, FUS, SMARCAL1, SLC2A9, PTGER4, DPP9, ETV1, PCNT, ERAP1, ALDH1A2, GDF3, CARD14, NCOA3, ATP11A, CTNNB1,
COL11A1, EWSR1, MEOX1, ERBB3, SFTPA2, HLA-DQA1, PPARG, COL9A2, TRAF1, SOST, TLR1, ULBP3, HLA-DRA, MYO18B, COL2A1, SQSTM1, TSBP1, SFTPC, IL6, PDCD1, APC, MCF2L, RTEL1, BLK, DYNC2H1,
IL2RB, TOLLIP, LTA, IVD, ZFP36L1, IFT172, ABCG2, ICOS, TRPV4, HLA-DPB1, CARD9, IL2RA, IFT140, FLNB, PDGFB, DOT1L, TNFRSF11B, GDF5, ACAN, TBXT, TTC21B, KLRK1, STX17, MAP2K1, ELMOD2,
TERT, CEP120, AIRE, ZMPSTE24, TGFB1, NLRP1, IGF1R, HLA-DQB2, GJA1, TNF, CLEC16A, ASPN, EVC, PTPN2, HLA-DMB, SFTPA1, POP1, MTHFR, HLA-G, MYH3, RMRP, CRP, SLC26A2, STN1, MUC5B,
ETV4, IL6R, ERAP2, NOS3, CIDEC, HLA-DRB1, DNASE1, NOTCH4, FLG, FAM13A, COL11A2, DSP, CILP, ZNF469, TAB2, IL12B, IL13, MICA

Further genes annotated to more specific terms (223):
A2ML1, AADAC, AARS1, ACSL4, ACTA1, ADAMTS10, ADRB2, AGPS, AKT1, ALDH18A1, ALK, AMMECR1, ARSB, ARSK, ARSL, ATP6AP1, ATP6AP2, ATP6V0A2, ATP6V1A, ATP6V1E1, ATP7A, BARD1, BRAF, BTK, CACNA1C,
CBS, CCDC8, CD151, CD40, CDKN1C, CHRNA1, CHRND, CHRNG, COL17A1, COL4A3, COL4A4, COL4A5, COL7A1, COMT, CREBBP, CUL7, DHODH, DNAJC21, DNMT3A, DST, DUOX2, DUOXA2, DVL1, DVL3, EBP,
EFEMP2, EFL1, EFTUD2, ELN, EP300, ERBB2, ERCC2, ERCC3, ERCC4, ERCC5, ERCC6, ERCC8, EXPH5, EZH2, FBLN5, FBN2, FERMT1, FGD1, FGF10, FOXE1, FRAS1, FREM2, FZD2, GALNS, GH1,
GHR, GHRHR, GLB1, GLIS3, GNAS, GNPAT, GNPTAB, GNPTG, GNS, GPC3, GPC4, GRIP1, GUSB, H19, HGSNAT, HMGA2, HNRNPA1, HNRNPA2B1, HSPG2, HTR2A, HYAL1, IDH1, IDH2, IDS, IDUA,
IFT122, IFT43, IGF2, IGSF1, IRF6, IRS4, ITGA3, ITGA6, ITGB4, IYD, KAT6B, KCNE5, KIF1B, KIT, KLHL24, KMT2D, KRAS, KRT14, KRT5, LAMA3, LAMB3, LAMC2, LBR, LEMD3, LMO1,
LMX1B, LOXL3, LTBP4, LZTR1, MAP3K1, MCOLN1, MMADHC, MMP14, MTR, MTRR, MYBPC1, MYCN, MYH9, MYO5B, NAGLU, NEU1, NKX2-1, NKX2-5, NOD2, NRAS, NXN, OBSL1, OFD1, OTULIN, PAX8,
PDGFRA, PEX5, PEX7, PHF21A, PHOX2B, PIGA, PLAG1, PLEC, PMP22, POLR1C, POLR1D, PORCN, PRKAR1A, PSMB8, PTCH1, PTPN11, PYCR1, RAC3, RAD21, RAF1, RAPSN, RASA2, RB1, RIT1, ROR2,
RRAS, SBDS, SCGB3A2, SDHA, SDHB, SDHC, SDHD, SGSH, SH3BP2, SLC26A4, SLC29A3, SLC5A5, SLC6A4, SMAD3, SOS1, SOS2, SRP54, SRSF2, STX3, SUFU, SUMF1, TAAR1, TBL1X, TBXAS1, TCOF1,
TET2, TG, TGFB2, TGFB3, THRA, TNNI2, TNNT3, TPM2, TPM3, TPO, TREM2, TRHR, TRPS1, TSC1, TSC2, TSHB, TSHR, TYROBP, UBA1, VCP, VHL, VPS33A, WNT5A

Identifier: DOID:65
Synonyms: connective tissue diseases; connective tissue disorder; disorder of connective tissue
Parent terms: is a musculoskeletal system disease; is a Skin and Connective Tissue Diseases
Child terms with annotated genes: arterial tortuosity syndrome (1); autoimmune disease of skin and connective tissue (52); bone disease (342); Stickler syndrome (7); hyaline fibromatosis syndrome (1); dermatomyositis (1); Osteopoikilosis (2); cartilage disease (100); fibrodysplasia ossificans progressiva (1); rheumatic disease (48); synovitis (4); pseudoxanthoma elasticum (1); interstitial lung disease (29); mucinoses (14); cutis laxa (12); Noonan syndrome (13); lipodystrophy (16); bullous skin disease (19); collagen disease (62); Connective Tissue Neoplasms (44); systemic lupus erythematosus (27); homocystinuria (5)
